Organism: Homo sapiens
Source: Enrichr library Rare Diseases GeneRIF ARCHS4 Predictions
Set type: genes associated with a disease
Resource: https://www.ncbi.nlm.nih.gov/gene/about-generif

Genes (200):
ACE, ACE2, ACSL5, ACTN4, ADAMDEC1, ADH1C, AKR7A3, ALDOB, AMN, ANPEP, ANXA11, AOC1, APH1A, APOA4, APOBEC1, ARHGEF11, ARHGEF16, ATP1A1, ATP8B1, B3GNT3, BAIAP2L2, BCL3, BTNL3, BTNL8, C11orf86,
C1orf115, CANT1, CAPN1, CAPN5, CAPNS1, CCDC68, CCL15-CCL14, CCL25, CDC42EP5, CDH17, CDHR2, CDHR5, CDKN2B, CDX1, CDX2, CES2, CGN, CHMP4B, CHP2, CLCA1, CLDN23, CLDN7, CLRN3, CPO, CREB3L3,
CTNND1, CYP4F12, DEFA5, DEFA6, DGAT1, DHRS11, DMBT1, DNM2, DPEP1, ELMO3, ENPEP, ENTPD8, EPCAM, EPS8L2, EPS8L3, ESRRA, FABP1, FABP2, FABP6, FAM120A, FAM3D, FCGBP, FCGRT, FUT3, GAK,
GBA3, GMDS, GNA11, GPA33, GUCA2A, GUCA2B, GUCY2C, HHLA2, HKDC1, HNF4A, HNF4G, HSD11B2, IL13RA1, IL22RA1, INF2, ISX, ITLN2, KHK, KHNYN, KIAA2013, KLF5, KRT20, LAMP1, LASP1, LGALS4,
LRP10, MALL, MAOA, MAPKAPK2, MEP1A, MEP1B, MGAM, MGAT1, MGAT4B, MINK1, MISP, MLEC, MOGAT2, MOGS, MST1R, MTMR11, MTTP, MUC13, MUC17, MUC3A, MVP, MYH14, MYO1A, MYO1D, MYO5B,
NBL1, NHERF4, NHSL3, NIBAN2, NR1H4, NR1I2, NUCB1, OLFM4, P4HB, PCK2, PHGR1, PLA2G2A, PLB1, PLCB3, PLS1, PLXNB2, POF1B, PPP1R14D, PRAP1, PRR15L, PRSS8, PTPRH, RBP2, REG3A, REG4,
RRBP1, SBNO2, SDCBP2, SDF4, SEC61A1, SECTM1, SELENOP, SERINC2, SI, SLC10A2, SLC13A2, SLC23A1, SLC26A3, SLC39A5, SLC39A7, SLC51B, SLC5A1, SLC5A9, SLC6A19, SLC7A9, SLC9A3, SPINK4, SPINT1, SQOR, SRC,
ST14, ST6GALNAC1, TDP2, TFF3, TGOLN2, TJP3, TM4SF20, TM9SF3, TMBIM1, TMEM127, TMEM253, TMEM54, TMEM63B, TMIGD1, TNFRSF1A, TSPAN8, UGT2A3, UPF1, USH1C, VDR, VIL1, VILL, XPNPEP2, ZDHHC5, ZG16

Gene set: Small intestine cancer
